# Kat5 (K(lysine) acetyltransferase 5)

Organism: Mus musculus
Source: RegNetwork

Targets (25):
- Abl1 (Abl proto-oncogene 1, non-receptor tyrosine kinase)
- Actb (actin, beta)
- Actg1 (actin, gamma, cytoplasmic 1)
- Actg2 (actin, gamma 2, smooth muscle, enteric)
- Actl6a (actin-like 6A)
- Arid1b (AT-rich interaction domain 1B)
- Atxn1 (ataxin 1)
- Brd8 (bromodomain containing 8)
- Ciapin1 (cytokine induced apoptosis inhibitor 1)
- Clock (clock circadian regulator)
- Dmap1 (DNA methyltransferase 1-associated protein 1)
- Ep400 (E1A binding protein p400)
- Epc1 (enhancer of polycomb homolog 1)
- Epc2 (enhancer of polycomb homolog 2)
- Etv6 (ets variant 6)
- Foxp3 (forkhead box P3)
- Hdgf (heparin binding growth factor)
- Ing3 (inhibitor of growth family, member 3)
- Ldha (lactate dehydrogenase A)
- Morf4l1 (mortality factor 4 like 1)
- Myc (Myc proto-oncogene, bHLH transcription factor)
- Pitx2 (paired-like homeodomain transcription factor 2)
- Pla2g4a (phospholipase A2, group IVA (cytosolic, calcium-dependent))
- Rrm1 (ribonucleotide reductase M1)
- Sirt1 (sirtuin 1)
